# Pancreas-L1-ductal

Organism: Homo sapiens
Source: Enrichr library Azimuth 2023
Set type: marker genes of a cell type
Resource: https://azimuth.hubmapconsortium.org/

Genes (9):
- ANXA4 (annexin A4)
- MMP7 (matrix metallopeptidase 7)
- KRT7 (keratin 7)
- SERPINA1 (serpin family A member 1)
- LCN2 (lipocalin 2)
- SERPING1 (serpin family G member 1)
- CFTR (CF transmembrane conductance regulator)
- KRT19 (keratin 19)
- IGFBP7 (insulin like growth factor binding protein 7)
